ovarian dysgenesis 4
Homo sapiens, Alliance of Genome Resources disease annotations

A 46 XX gonadal dysgenesis that has material basis in homozygous mutation in the MCM9 gene on chromosome 6q22.

Identifier: DOID:0080496
Synonyms: 46,XX OVARIAN DYSGENESIS-SHORT STATURE SYNDROME; ODG4
Parent terms: is a autosomal recessive disease; is a 46 XX gonadal dysgenesis
Evidence codes: IAGP association of genotype and phenotype

Associated genes (1):
- MCM9 (minichromosome maintenance 9 homologous recombination repair factor): implicated, IAGP
